Organism: Homo sapiens
Source: Enrichr library GeneSigDB
Set type: gene signatures transcribed from tables of published papers
Resource: https://pubmed.ncbi.nlm.nih.gov/22110038/

Genes (95):
AC004129.9, AC005336.1, AIP, AKR1B10, AKR1B1P2, AKR1C2, AKR1C3, AL121758.1, AL162426.1, ALDH3A1, ALG3, ANXA3, AP2B1, ASRGL1, ASS1P9, ATP10B, B3GNT6, B4GALT2, BAALC, BBLN, BDKRB1, CABYR, CCPG1, CEACAM5, CIAO2B,
CLDN10, COPZ2, CPE, CRACD, CSTA, CYP3A5, CYP3A7, DNAJC12, EDEM3, EFHD2, ELAPOR1, ENTPD3, FAM27E3, FAM3D, FBXL7, FTL, FZD10, GALE, GALNT5, GALNT7, GPX2, GSTM3, HRK, HSDL2, ICA1,
JAKMIP3, KCNJ15, LYPD3, MRPS12, MRPS18A, MSMB, MUC5AC, MUCL1, NQO1, PIR, POLD4, RAB15, RAB27A, RAB3B, RDH10, RNF175, RP1-38C16.1, RP11-196G18.3, RP11-274K13.4, RP11-323N10.1, RP11-382H24.3, RP11-423H2.1, SERPINB8, SFRP2, SLC12A2,
SMCO4, SNAPC2, SNCA, SPP1, SPRR3, STAU2, TALDO1, TCN1, TFF1, TKT, TMEM117, TMEM134, TPD52, TRIM16L, UCHL1, UGT1A6, VSIG2, WDR83OS, WFDC1, ZDHHC12

Gene list: 19334046-TableS3a
Study: PMID:19334046
